# lipase binding

Organism: Gallus gallus
Source: Gene Ontology annotations
Aspect: molecular function
Evidence codes: IBA biological aspect of ancestor; IEA electronic annotation; IPI physical interaction

Binding to a lipase.

Genes annotated directly (2):
- LRPAP1 (LDL receptor related protein associated protein 1): enables, IBA
- SH2D6 (SH2 domain containing 6): enables, IPI with UniProtKB:P16885 (occurs in B cell) PMID:11606584

Genes annotated directly: enables, IEA (6):
- ANGPTL4 (angiopoietin like 4)
- APOB (apolipoprotein B)
- ANGPTL3 (angiopoietin like 3)
- FAF2 (Fas associated factor family member 2)
- CLPS (colipase)
- APOA5 (apolipoprotein A5)

Identifier: GO:0035473
Parent terms: is a enzyme binding
